GO term: tRNA(Ser) (uridine(44)-2'-O-ribose)-methyltransferase activity
Species: Xenopus tropicalis
Database: Gene Ontology annotations
Description: Catalysis of the reaction: Catalysis of the reaction: S-adenosyl-L-methionine + uridine44 in tRNASer = 2'-O-methyluridine44 in tRNASer + H+ + S-adenosyl-L-homocysteine.
Identifier: GO:0141101
Synonyms: tRNA(Ser) (uracil(44)-2'-O-)-methyltransferase activity; tRNA(Ser) (uridine(44)-2'-O-)-methyltransferase activity
Parent terms: is a tRNA (uridine) methyltransferase activity
Aspect: molecular function
Evidence codes: IEA electronic annotation

Genes annotated directly (1):
- trmt44 (tRNA methyltransferase 44 homolog): enables, IEA
